Gene list: PMC3213329__F3
Species: Homo sapiens
Database: Harmonizome dataset PFOCR Pathway Figure Associations 2024
Description: Ingenuity pathway analysis of phosphatidylinositol 3-kinase (PI3K) signaling pathway affected by angiotensin II (Pathway Figure Optical Character Recognition, )
Study: PMC3213329
Link: https://pfocr.wikipathways.org/figures/PMC3213329__F3.html
Set type: pathway
Association: protein-pathway associations extracted from figures in published literature
Measurement: association by literature curation

Genes (12):
- RHEB (Ras homolog, mTORC1 binding)
- MTOR (mechanistic target of rapamycin kinase)
- GDF15 (growth differentiation factor 15)
- PPAT (phosphoribosyl pyrophosphate amidotransferase)
- BAD (BCL2 associated agonist of cell death)
- PDK1 (pyruvate dehydrogenase kinase 1)
- CP (ceruloplasmin)
- MDM2 (MDM2 proto-oncogene)
- NANOG (Nanog homeobox)
- PTEN (phosphatase and tensin homolog)
- CTNNB1 (catenin beta 1)
- EIF4E (eukaryotic translation initiation factor 4E)
